AT3G23690
Arabidopsis thaliana, AGRIS AtRegNet

Confirmed direct targets, PMID 25533953 (2):
KNAT7, PHB
